# small intestine vascular element

Organism: Mus musculus
Source: Alliance of Genome Resources curated wild-type expression
Aspect: anatomical structure

Genes expressed here (1):
- Pecam1 (platelet/endothelial cell adhesion molecule 1): (TS26, immunohistochemistry) PMID:20713964

Further genes annotated to more specific terms (2):
Adam12, Gdnf

Identifier: EMAPA:38099
Parent terms: is a intestine vascular element; part of small intestine
Child terms with annotated genes: jejunum vascular element (1); duodenum vascular element (1)
